microRNA set: serine hydrolase activity
Species: Homo sapiens
Database: miEAA, miRPathDB GO Molecular function mature

microRNAs (1):
- hsa-miR-335-5p
